Set: small ribosomal subunit (GO:0015935)
Species: Saccharomyces cerevisiae
Database: YeastEnrichr library GO Cellular Component 2018
Set type: genes annotated to a Gene Ontology cellular component

Genes (78):
ASC1, FUN12, IMP3, MRP10, MRP2, MRPS16, MRPS17, MRPS5, MRPS8, MRPS9, NAM9, PAT1, RPS0A, RPS0B, RPS10A, RPS10B, RPS11A, RPS11B, RPS12, RPS13, RPS14A, RPS14B, RPS15, RPS16A, RPS16B,
RPS17A, RPS17B, RPS18A, RPS18B, RPS19A, RPS19B, RPS1A, RPS1B, RPS2, RPS20, RPS21A, RPS21B, RPS22A, RPS22B, RPS23A, RPS23B, RPS24A, RPS24B, RPS25A, RPS25B, RPS26A, RPS26B, RPS27A, RPS27B, RPS28A,
RPS28B, RPS29A, RPS29B, RPS3, RPS30A, RPS30B, RPS31, RPS4A, RPS4B, RPS5, RPS6A, RPS6B, RPS7A, RPS7B, RPS8A, RPS8B, RPS9A, RPS9B, RSM10, RSM18, RSM19, SIS1, SWS2, TIF3, TIF5,
TMA20, TMA64, YGR054W
